# Hdac9 (histone deacetylase 9)

Organism: Mus musculus
Source: RegNetwork

Targets (74):
H2bl1, H2bc3, H2bc13, H2aj, H2ac23, H2bc14, H2ac19, H2bc18, H2al1h, Usf1, H2al1i, H2al2b, Hdac2, H2al1k, H2ac12, H2bc23, H2al1n, H2bc9, H2ac22, H2ac20, H2al1c, H2bc15, H2afb1, H2ab1, Pcbp1,
H2al1d, H2al1j, Ctbp1, H2al2c, H2ab2, H2bc1, H2al1b, H2ac10, H2ac13, H2bc4, H2bc11, H2al1a, H2ac25, H2ac8, Ubb, H2ac1, H2ac11, H2bc24, H2al1o, H2ac6, H2ac4, H2bc21, H2bc6, H2bc7, H2az1,
H2ac15, H2bc12, H2ac18, H2bw2, H2bc8, H2ax, H2al1f, H2az2, H2al1m, H2bc26, Hist1h2ap, Phf11, Hdac3, H2bc22, H2ab3, H2ac21, H2bc27, H2al1g, Morc2b, Macroh2a2, Hdac1, H2al1e, Macroh2a1, H2ac7
